intrinsic component of mitochondrial inner membrane
Homo sapiens, Harmonizome dataset COMPARTMENTS Curated Protein Localization Evidence Scores

The component of the mitochondrial inner membrane consisting of the gene products that have some covalently attached part (e.g. peptide sequence or GPI anchor) which spans or is embedded in one or both leaflets of the membrane. (Gene Ontology, GO_0031304)

Set type: cellular component
Association: protein-cellular component associations by integrating evidence from manual literature curation
Measurement: association by literature curation

Genes (14):
SMDT1, MCUB, MCUR1, TMEM11, ETFDH, COA3, COA1, COX18, MCU, TIMM23, TIMM17B, L2HGDH, PPOX, TIMM17A
